# peptidoglycan glycosyltransferase activity

Organism: Rattus norvegicus
Source: Gene Ontology annotations
Aspect: molecular function
Evidence codes: ISO sequence orthology

Catalysis of the reaction: [GlcNAc-(1->4)-Mur2Ac(oyl-L-Ala-gamma-D-Glu-L-Lys-D-Ala-D-Ala)](n)-di-trans,octa-cis-undecaprenyl diphosphate + beta-D-GlcNAc-(1->4)-Mur2Ac(oyl-L-Ala-gamma-D-Glu-L-Lys-D-Ala-D-Ala)-di-trans,octa-cis-undecaprenyl diphosphate = [GlcNAc-(1->4)-Mur2Ac(oyl-L-Ala-gamma-D-Glu-L-Lys-D-Ala-D-Ala)](n+1)-di-trans-octa-cis-undecaprenyl diphosphate + di-trans,octa-cis-undecaprenyl diphosphate + H+.

Genes annotated directly (1):
- Csgalnact1 (chondroitin sulfate N-acetylgalactosaminyltransferase 1): enables, ISO

Identifier: GO:0008955
Parent terms: is a hexosyltransferase activity
